Organism: Rattus norvegicus
Source: Gene Ontology annotations
Aspect: molecular function
Evidence codes: IBA biological aspect of ancestor; IDA direct assay; IEA electronic annotation; ISO sequence orthology; ISS sequence or structural similarity

Genes annotated directly (1):
- Naprt: enables, IDA PMID:8694849; IEA; ISS; IBA; 1 more

GO term: nicotinate phosphoribosyltransferase activity
Catalysis of the reaction: nicotinate + 5-phospho-alpha-D-ribose 1-diphosphate + ATP + H2O = nicotinate beta-D-ribonucleotide + ADP + phosphate + diphosphate.
Identifier: GO:0004516
Parent terms: is a ligase activity, forming carbon-nitrogen bonds
